Mast cell, Kidney, Renal Cell Carcinoma
Homo sapiens, CellMarker 2.0

Cell Ontology: CL:0000097
Papers: Single-cell transcriptomes from human kidneys reveal the cellular identity of renal tumors. Science (New York, N.Y.) 2018 (PMID 30093597)
Tissue: Kidney
Condition: Renal Cell Carcinoma

Marker genes (4):
- FCER1A (Fc epsilon receptor Ia): experiment (PMID 30093597)
- KIT (KIT proto-oncogene, receptor tyrosine kinase): experiment (PMID 30093597)
- SLC18A2 (solute carrier family 18 member A2): experiment (PMID 30093597)
- TPSB2 (tryptase beta 2): experiment (PMID 30093597)
